Set: PMC4973073 F4
Species: Homo sapiens
Database: Enrichr library PFOCR Pathways 2023
Study: PMC4973073
Set type: genes read from a pathway figure of a published paper
Resource: https://pfocr.wikipathways.org/

Genes (22):
ABCC3, ACOX2, ACSL4, ACSL5, APOA2, APOC3, AQP8, CD36, CPT2, EHHADH, EPHX1, FABP2, FABP4, FADS2, HSD3B7, PLTP, PPARA, PPARD, PPARG, SLC27A5, SOAT1, TM7SF2
